Organism: Mus musculus
Source: miEAA, GO Annotations indirect mature

microRNAs (9):
- mmu-miR-340-5p
- mmu-miR-34b-5p
- mmu-miR-466f-3p
- mmu-miR-466q
- mmu-miR-467f
- mmu-miR-544-5p
- mmu-miR-6365
- mmu-miR-669c-3p
- mmu-miR-7073-3p

microRNA set: negative regulation of sodium ion export across plasma membrane (GO:1903277)
